Gazella subgutturosa: curated Gene Ontology annotations
Source: UniProt-GOA
Evidence codes: ISS sequence or structural similarity

mitochondrial inner membrane (cellular component, GO:0005743)
- MT-CO3 (Cytochrome c oxidase subunit 3): located in, ISS
- MT-CYB (Cytochrome b): located in, ISS

respiratory chain complex IV (cellular component, GO:0045277)
- MT-CO3: part of, ISS

respiratory chain complex IV assembly (biological process, GO:0008535)
- MT-CO3: involved in, ISS

cytochrome-c oxidase activity (molecular function, GO:0004129)
- MT-CO3: enables, ISS
